PTH1R (Homo sapiens): relations recorded in MSigDB transcription factor motif sets

PTH1R has its expression controlled by AR; ATP12A; CDX2; ETS2; FOXD1; FOXF2; FOXO4; HNF1A; HNF4A; HOXA9; JUN; LEF1; LHX3; MAZ; MEIS1; MYOD1; NF1; NR2F2; PAX2; PITX2; POU6F1; PPARA; PRRX2; REPIN1; TEAD1.
PTH1R has its expression controlled by TFAP4; TP53; VSX1.